# Fibular polydactyly

Organism: Homo sapiens
Source: Enrichr library DisGeNET
Set type: genes associated with a disease
Resource: https://www.disgenet.org

Genes (26):
- B9D1 (B9 domain containing 1)
- B9D2 (B9 domain containing 2)
- CC2D2A (coiled-coil and C2 domain containing 2A)
- CD96 (CD96 molecule)
- CEP290 (centrosomal protein 290)
- CSPP1 (centrosome and spindle pole associated protein 1)
- DDX59 (DEAD-box helicase 59)
- DHCR7 (7-dehydrocholesterol reductase)
- EVC (EvC ciliary complex subunit 1)
- EVC2 (EvC ciliary complex subunit 2)
- GLI3 (GLI family zinc finger 3)
- HOXD13 (homeobox D13)
- KIF7 (kinesin family member 7)
- LBR (lamin B receptor)
- LMBR1 (limb development membrane protein 1)
- MKS1 (MKS transition zone complex subunit 1)
- RPGRIP1 (RPGR interacting protein 1)
- RPGRIP1L (RPGRIP1 like)
- SC5D (sterol-C5-desaturase)
- SMOC1 (SPARC related modular calcium binding 1)
- TCTN2 (tectonic family member 2)
- TMEM107 (transmembrane protein 107)
- TMEM216 (transmembrane protein 216)
- TMEM231 (transmembrane protein 231)
- TMEM67 (transmembrane protein 67)
- WDPCP (WD repeat containing planar cell polarity effector)
